Organism: Homo sapiens
Source: KEA3, GTEx.coexp library
Content: genes co-expressed with the kinase across GTEx samples

Co-expressed genes (300):
ACAP1 ACTB ADAM8 ADAMTSL4-AS1 ADGRE2 ADGRE3 ADGRE5 ADGRG3 ALOX5AP ANKRD44 AOAH AP5B1 APBB1IP APOBEC3A APOBR ARHGAP15 ARHGAP30 ARHGAP9 ARHGDIB ARID3A ARID3B ARL11 ARPC1B ARPC4 ARRB2
ATG7 ATOSB B3GALT4 B9D2 BACC1 BATF BIN2 BIN3 BMX BORCS5 BST1 C16orf54 C19orf38 C1orf162 C3orf86P C5AR2 CAP1 CARD8-AS1 CBL CC2D2B CCNDBP1 CD300A CD300C CD300LB CD300LF
CD33 CD53 CD58 CD86 CDA CEACAM21 CEACAM3 CEACAM4 CFP CGAS CKLF CLEC4A COP1 CORO1A CPPED1 CSF2RA CSF3R CST7 CTBS CWF19L1 CXCR1 CXorf38 CYB5R4 CYTH4 CYTIP
DENND3 DHRS13 DLEU2 DOK1 DOK3 DPEP2 ENTPD1 EPHA1-AS1 EVI2B FADD FAM117A FAM157A FCER1G FCGR1BP FCGR2A FERMT3 FFAR2 FGD3 FGR FPR1 FPR2 FRAT2 FUT7 GAPT GLIPR1
GMFG GMIP GPR132 GPR141 GPR65 GPSM3 GRAP2 GRB2 GRK6 GTF2B H2AC11 H3-3A HAUS8 HBA2 HBB HCK HCLS1 HRH2 HTRA2 ICAM3 IFITM2 IFNAR2 IGFLR1 IGSF6 IL17RA
IL18RAP IL2RG ING1 IRF2 ITGAM ITGB2 ITGB2-AS1 JAK2 JAML LAPTM5 LAT2 LCP1 LILRA1 LILRA2 LILRA6 LILRB3 LINC00528 LINC00877 LINC00937 LINC01841 LINC02285 LINC02649 LITAF LRRC25 LSP1
LST1 LYN MAP3K3 MED30 MEF2B MEFV MILR1 MOB3A MR1 MSL3 MSRB1 MTX1 MX2 MXD3 MYBL1 MYD88 MYO1F NADK NAIP NCF1 NCF1B NCF1C NCF2 NCF4 NCF4-AS1
NCKAP1L NCR1 NFE2 NFE4 NHSL2 NLRC4 NLRP12 NME8 NMI NRM NSUN3 NUTM2B-AS1 OSCAR PADI4 PEAK3 PELATON PFKFB4 PGS1 PHF21A PIAS1 PIGB PIK3CD PIK3CD-AS1 PIK3CG PIK3R5
PILRA PLEK POLR1H PPCDC PPM1M PPP1R18 PRAM1 PSTPIP1 PTAFR PTPN22 PTPN6 QTGAL RAB32 RAB43 RAB8A RABGEF1 RAC2 RARA RARA-AS1 RASGRP4 REM2 RGL4 RGS19 RHOG RILPL2
RIN3 RIT1 RMC1 RNASEK RNF149 RNF24 S100Z S1PR4 SAMSN1 SAP30 SASH3 SCLT1 SCNM1 SELPLG SHKBP1 SIGLEC14 SIGLEC5 SIGLEC7 SIGLEC9 SIRPB1 SIRPB2 SLC15A4 SNAP23 SNX20 SOWAHD
SP110 SPATA1 SPI1 SPOPL ST20 ST3GAL2 ST8SIA4 STK17A STK4 STX11 SUPT4H1 SUSD1 TACC3 TASL TBXAS1 TGFB1 THEMIS2 THOC5 TIPE2 TLR1 TLR2 TLR6 TLR9 TMEM71 TNFRSF10C
TNFRSF9 TNFSF13B TNFSF8 TOP3A TPK1 TREM1 TREML2 TREML3P TRIM21 TSEN34 TYROBP USB1 VASP VAV1 VIM-AS1 VIPAS39 VSIR WAS WIPF1 XPO6 ZDHHC18 ZNF230 ZNF394 ZNF746 ZYX

Kinase: PDK3 (pyruvate dehydrogenase kinase 3)
